Organism: Xenopus tropicalis
Source: Gene Ontology annotations
Aspect: molecular function
Evidence codes: IBA biological aspect of ancestor; IEA electronic annotation

Genes annotated directly (2):
- gart (phosphoribosylglycinamide formyltransferase, phosphoribosylglycinamide synthetase, phosphoribosylaminoimidazole synthetase): enables, IEA; IBA
- LOC100485140 (trifunctional purine biosynthetic protein adenosine-3): enables, IEA; IBA

GO term: phosphoribosylamine-glycine ligase activity
Catalysis of the reaction: 5-phospho-D-ribosylamine + ATP + glycine = N(1)-(5-phospho-D-ribosyl)glycinamide + ADP + 2 H+ + phosphate.
Identifier: GO:0004637
Parent terms: is a ligase activity, forming carbon-nitrogen bonds
